# Charcot-Marie-Tooth disease type 4H

Organism: Homo sapiens
Source: GenCC gene-disease validity submissions

Genes (1):
- FGD4 (FYVE, RhoGEF and PH domain containing 4): strong (autosomal recessive, Labcorp Genetics (formerly Invitae)) PMID:153601 PMID:15744041; supportive (autosomal recessive, Orphanet) PMID:20301641 PMID:23926620; strong (autosomal recessive, PanelApp Australia) PMID:17564959 PMID:28543957

Identifier: MONDO:0012250
